Cystic adenomatoid malformation of lung
Homo sapiens, Enrichr library Rare Diseases AutoRIF Gene Lists

Set type: genes associated with a disease
Resource: https://amp.pharm.mssm.edu/geneshot/

Genes (87):
ACD, ADM, ADO, AFG2A, AFP, AGA, AIDA, ALK, APP, ASL, BAD, BCR, BRAF, CD34, CD44, CD5, CD99, CDH1, CDX2, CEACAM5, CLC, COIL, COL3A1, CPM, DICER1,
DOLK, EGFR, EML4, EPCAM, FABP7, FEV, FGF10, FGF7, FGF9, FGFR2, FHIT, FLCN, FST, FZR1, GAST, GATA6, GDNF, GRP, HOXB5, IL13, KLF5, KRAS, KY, LOX, MAL,
MALL, MARCO, MCAM, MCC, MKI67, MPI, MSN, MTOR, MTR, MUC1, MUC2, MUC5AC, NKX2-1, PAM, PAPPA, PCNA, PIP, PMAIP1, POLE, POLK, POR, PPARG, PPIE, PTHLH, REN,
SACS, SCT, SFTPC, SHH, SOX2, SRI, TEF, TP53, TP63, TSC2, TTF1, UBC
